Disease: Acquired Protein C Deficiency
Species: Rattus norvegicus
Database: Rat Genome Database disease ontology annotations
Identifier: DOID:9003841
Parent terms: is a protein C deficiency
Evidence codes: IEP expression pattern

Genes annotated directly (1):
- Serpine1 (serpin family E member 1): IEP PMID:18182560
